TAF1 HepG2 hg19
Homo sapiens, Enrichr library ENCODE TF ChIP-seq 2015

Set type: target genes near binding peaks of a transcription factor in ChIP experiments
Resource: http://genome.ucsc.edu/ENCODE/downloads.html

Genes (1848):
AAGAB, AAK1, AAR2, AARS2, ABAT, ABCA5, ABCB4, ABCC6P2, ABCD1, ABCD3, ABCF3, ABCG5, ABHD13, ABRAXAS1, ABRAXAS2, ABT1, ABTB3, ACAD10, ACAD8, ACADSB, ACAT1, ACBD3, ACBD5, ACER2, ACO1,
ACOT9, ACOX2, ACOX3, ACP1, ACTL6A, ACTN4, ACTR3, ACTR3B, ADAT2, ADGRG6, ADH5, ADHFE1, ADIPOR2, AEN, AFF4, AFG3L2, AGAP1, AGFG2, AGL, AGO1, AGO3, AHCYL2, AHI1, AIDA, AKAP17A,
AKAP5, AKAP7, AKAP9, AKIRIN1, AKR1A1, AKR1B1, AKR7A2, AKT1, ALAD, ALAS1, ALB, ALCAM, ALDH1L1, ALDH2, ALDOC, ALG10B, ALG12, ALKBH1, ALKBH3, ALKBH4, AMACR, AMPD2, ANAPC11, ANAPC4, ANGPTL8,
ANKRD13A, ANKRD13C, ANKRD27, ANKRD52, ANKRD65, ANKS1A, ANO6, ANP32E, ANXA4, ANXA5, AP1M1, AP2A2, AP3S1, AP4B1, AP5S1, AP5Z1, APLP2, APOBEC3F, APOC2, APOE, APOLD1, APPL1, APRT, ARF4, ARF5,
ARFGEF1, ARFIP2, ARG2, ARHGAP11A, ARHGEF2, ARHGEF39, ARID5A, ARIH2, ARL14EP, ARL4D, ARL5A, ARL5B, ARL6IP1, ARMC2, ARMC6, ARMC9, ARPC1A, ARPC4, ARPC4-TTLL3, ARRDC1-AS1, ARSA, ARSD, ARSG, ASAH2B, ASB1,
ASB3, ASGR2, ATAD1, ATAD5, ATE1, ATF7IP2, ATG14, ATP1A1, ATP5F1C, ATP5F1E, ATP6V0A1, ATP6V1C1, ATP6V1G1, ATP9B, ATR, ATRIP, ATXN1L, AUNIP, AVL9, AVPI1, AZIN2, B2M, B4GALT7, B9D1, BABAM2,
BACC1, BACE1, BAD, BANP, BBS1, BBS4, BCKDHA, BCKDHB, BCL2L11, BCL2L13, BET1, BET1L, BHMT2, BLOC1S6, BMP4, BMS1P4, BOLA3, BOLA3-DT, BORCS7, BORCS7-ASMT, BPIFB2, BPNT1, BRAP, BRCA2, BRD8,
BRI3, BRK1, BSDC1, BTF3, BTG2, BUB1, BUD13, C11orf58, C16orf46, C18orf32, C1D, C22orf23, C3, C5orf34, C5orf63, C6orf89, CACNB1, CACTIN, CAGE1, CALU, CAMLG, CAMSAP3, CAPN10, CAPN5, CAPRIN1,
CAPZA2, CARD10, CASP8, CAT, CBFA2T2, CBL, CBY1, CCDC121, CCDC134, CCDC138, CCDC43, CCDC6, CCDC66, CCDC7, CCDC85C, CCDC9, CCNB1, CCSER2, CCT4, CCT6A, CCT6A3P, CCT6B, CCT8, CD40, CDC42EP2,
CDC42EP4, CDC42SE2, CDC50A, CDC73, CDCA5, CDIN1, CDK19, CDK2, CDK5RAP3, CDK6, CDKL5, CDPF1, CEBPZ, CENPA, CENPO, CENPU, CEP104, CEP131, CEP192, CEP20, CEP76, CEP85, CERS5, CES2, CFAP119,
CFAP410, CHAF1B, CHAMP1, CHCHD1, CHCHD2, CHCHD4, CHCHD5, CHD2, CHD9, CHDH, CHMP1A, CHMP1B, CHMP2B, CHMP4C, CHPF2, CHRNA5, CIAPIN1, CIB1, CILK1, CINP, CIRSR, CKLF, CKLF-CMTM1, CLCN7, CLTA,
CLTB, CLTC, CLYBL, CMAS, CMC1, CNDP2, CNEP1R1, CNOT10, CNOT3, CNOT7, CNP, CNTLN, COA1, COA3, COA4, COA5, COG1, COG8, COMMD1, COMMD2, COMMD4, COMMD9, COMT, COP1, COPG1,
COPG2, COPS2, COPS4, COPS7B, COQ10B, COQ9, CORO1C, COX20, COX5B, COX6A1, COX6B1, CPEB3, CPTP, CRBN, CRISPLD2, CRLF3, CRLS1, CSK, CSPP1, CSRNP1, CSTF2, CSTF3, CTNNAL1, CTNNB1, CTNNBL1,
CTNS, CTR9, CTSA, CTSD, CTSH, CUEDC2, CWF19L2, CYB5A, CYB5B, CYCS, CYFIP2, CYP2W1, CYP4V2, DAAM1, DAP, DAPK1, DAZAP1, DBF4, DCAF15, DCAF16, DCAF17, DCK, DCP2, DCPH1, DCUN1D1,
DDA1, DDX10, DDX19A, DDX23, DDX39B, DDX46, DDX47, DDX51, DDX54, DDX6, DEF8, DENND1A, DENND5B, DENR, DEPDC1, DEPDC5, DESI2, DFFB, DGAT1, DGAT2, DGCR6L, DHCR24, DHCR7, DHDDS, DHODH,
DHTKD1, DHX35, DHX36, DIAPH2, DIAPH3, DIDO1, DIO1, DIPK1A, DISP1, DKK1, DLST, DMAP1, DMGDH, DMXL1, DNAJA1, DNAJB14, DNAJB6, DNAJC10, DNAJC17, DNAJC25, DNAJC25-GNG10, DNAL1, DNTTIP2, DOCK1, DOCK5,
DOK1, DONSON, DPH1, DPH6, DPY19L3, DPY19L4, DPY30, DR1, DRG1, DRG2, DSC2, DSN1, DTWD1, DTWD2, DTYMK, DUS4L, DUSP9, DYRK3, DZIP3, E2F3, E4F1, EAF1, ECD, ECE1, ECE2,
ECHS1, ECI1, EDC3, EDRF1, EEF1AKMT2, EEF1G, EFCAB14, EFCAB7, EFHC1, EFNA4, EHD4, EHHADH, EIF1AD, EIF1AX, EIF2AK4, EIF2B1, EIF2S3, EIF3D, EIF3E, EIF3J, EIF3L, EIF3M, EIF4A2, EIF4A3, EIF4ENIF1,
EIF4G3, EIF4H, EIF6, EIPR1, ELAC1, ELF3, ELP4, EMC2, EMC7, EMD, EME1, EME2, ENAH, ENTR1, EPB41L2, EPG5, EPHB2, EPHB4, EPN1, EPS15L1, EPS8, ERAL1, ERCC1, ERCC4, ERCC5,
ERCC8, ERLEC1, ERLIN1, ERLIN2, ERMAP, ETF1, ETFA, ETFRF1, EVA1B, EXO5, EXOC3-AS1, EXOSC2, EXOSC4, EXOSC7, EXOSC9, EXTL2, EZH2, FAF1, FAM114A2, FAM149B1, FAM168B, FAM199X, FAM220A, FAM227B, FAM43A,
FAM43B, FAM53B, FAN1, FANCC, FASTKD4, FAU, FBF1, FBL, FBXL21P, FBXL9P, FBXO22, FBXO4, FDFT1, FERRY3, FHIP1B, FHIP2B, FKTN, FLCN, FLJ37035, FLVCR1, FLYWCH1, FNBP1L, FNTA, FOXN3, FPGS,
FPGT, FPGT-TNNI3K, FRA10AC1, FSAF1, FSIP1, FYRD1, GABPA, GABPB1-IT1, GABRE, GALNT2, GAMT, GAPVD1, GATC, GATD3, GBA2, GCC1, GCDH, GCHFR, GCN1, GDAP2, GDF15, GEMIN2, GEMIN4, GEMIN7, GEMIN8,
GET1, GET3, GFER, GFPT1, GGCX, GINS1, GIT1, GJB1, GLCCI1, GLE1, GLI4, GLOD4, GNAI2, GNAI3, GNB1, GNG10, GNPAT, GNPDA1, GOLGA1, GOSR2, GPAT4, GPATCH2L, GPATCH4, GPCPD1, GPN3,
GPR35, GPS2, GPSM2, GPT2, GPX1, GRHL1, GRPEL2, GSK3A, GSTCD, GSTT1, GSTT2B, GTF2H1, GTF2H2, GTF2H2B, GTPBP10, H1-10, H1-10-AS1, H4C3, H4C5, HABP4, HACD1, HARS1, HARS2, HAUS6, HAUS8,
HAX1, HDAC1, HDAC2, HDAC3, HDIP1, HDLBP, HEBP1, HEBP2, HELQ, HERC1, HES1, HES6, HGH1, HIBADH, HIGD2B, HINFP, HLF, HMBS, HMGB1, HMGB3, HMGCR, HMGN4, HMGXB3, HMOX1, HNRNPA0,
HNRNPA1L2, HNRNPAB, HNRNPR, HOXD1, HPF1, HPS1, HSBP1, HSBP1L1, HSCB, HSD17B10, HSD17B11, HSD17B7, HSD17B7P2, HSDL2, HSF1, HSP90AA1, HSP90B1, HSPA12A, HSPG2, HTT, HYCC2, IARS1, IBA57, IDE, IDH3G,
IDI1, IFI30, IFNLR1, IFT122, IFT22, IFT25, IFT56, IGHMBP2, IKZF5, IL17RA, IL4I1, ILK, IMP4, IMPDH2, INPP4A, INSIG2, INTS12, INTS13, INTS5, INTS8, IP6K1, IP6K2, IPMK, IPO13, IQCB1,
IRAK1, IRF3, ISCU, ITFG1, ITGA1, ITGAV, ITGB3BP, ITM2C, ITPR1, JPX, JRKL, KAT2A, KAT6B, KAZALD1, KBTBD4, KCTD11, KCTD5, KDELR1, KDM2A, KDM4B, KHDC4, KHDRBS1, KHSRP, KIAA0319L, KIF11,
KIF15, KIF16B, KIF18B, KIF27, KLC1, KLF15, KLF5, KLF6, KLHL17, KLHL2, KLHL26, KLHL7, KNOP1, KRABD4, KRCC1, KRIT1, KRR1, KRT8, L3MBTL2, LACTB2, LAD1, LAMP1, LAMTOR1, LARS1, LEMD3,
LEPROTL1, LIG4, LIMA1, LIMK2, LIN52, LIN54, LIN7C, LINC00235, LINC00467, LINC02249, LIPT1, LITATS1, LLPH, LMBR1, LMLN, LNP1, LOC100129518, LOC100131564, LOC100268168, LOC100272217, LOC100288069, LOC100288846, LOC100289495, LOC100505687, LOC100505738,
LOC100505826, LOC100505894, LOC100506233, LOC100506963, LOC100507246, LOC100507250, LOC100507266, LOC100507466, LOC100507564, LOC100616668, LOC201617, LOC253039, LOC255512, LOC257396, LOC283050, LOC283683, LOC375190, LOC388588, LOC400548, LOC401397, LOC401588, LOC439949, LOC440288, LOC642826, LOC643770,
LOC646762, LOC678655, LOC728190, LOC728392, LOC728613, LOC730101, LOC730102, LONP1, LPCAT1, LPIN3, LRCH1, LRRC3, LRRC59, LRRC61, LRRC75B, LRRC8B, LRRC8E, LRRFIP2, LRRIQ3, LRWD1, LSM1, LSM10, LSM14A, LSM4, LUC7L3,
LUZP1, LYSMD3, LYZ, MACROD1, MAD1L1, MAEA, MAFK, MAGED4B, MAGOH, MAGOHB, MALSU1, MANEAL, MAP1S, MAP2K1, MAP2K2, MAP7D1, MAPK3, MAPKAP1, MARCHF5, MARCHF6, MARCKS, MASP2, MAST2, MAST3, MAVS,
MCEE, MCM2, MCMBP, MCPH1, MDH2, MDM4, MDN1, MEAF6, MECR, MED1, MED10, MED11, MED15, MED18, MED21, MED23, MED28, MEGF8, MEIG1, MELK, METAP1D, METAP2, METTL18, METTL26, METTL2A,
MFAP3, MFN1, MFSD1, MGAT4B, MICU3, MID1IP1, MIER2, MIPOL1, MIR1181, MIR1281, MIR2110, MIR22HG, MIR3124, MIR3175, MIR3652, MIR4453HG, MIR4707, MIR4741, MIR564, MIR572, MIR941-4, MKNK2, MKRN2, MLEC, MNAT1,
MOCOS, MOCS2, MPHOSPH10, MPI, MPV17, MRGBP, MRI1, MRM3, MRPL11, MRPL15, MRPL20, MRPL21, MRPL22, MRPL27, MRPL32, MRPL33, MRPL39, MRPL44, MRPL45, MRPL49, MRPL52, MRPL55, MRPL58, MRPS10, MRPS12,
MRPS14, MRPS15, MRPS16, MRPS17, MRPS18C, MRPS31, MRPS33, MRPS7, MRPS9, MSH6, MTERF1, MTERF4, MTF2, MTG2, MTHFD2L, MTHFSD, MTMR1, MTRF1L, MXI1, MYCBP2, MYL12B, MZT2A, N4BP2, N4BP2L1, NAA15,
NABP1, NAMPT, NANS, NAT10, NAT9, NAXE, NBAS, NBEAL1, NBEAL2, NCAPH2, NCBP3, NCOR1, NDUFA1, NDUFA13, NDUFA3, NDUFA9, NDUFAF1, NDUFAF2, NDUFAF6, NDUFAF7, NDUFB10, NDUFB11, NDUFB3, NDUFB5, NDUFB6,
NDUFB9, NDUFS3, NDUFS5, NDUFV2, NDUFV3, NECAP1, NECAP2, NEDD1, NEIL2, NEK4, NEK7, NEK8, NELFB, NEMP2, NEU3, NFRKB, NFS1, NFXL1, NGLY1, NHSL1, NIFK, NIN, NIPA2, NIPAL1, NISCH,
NIT2, NLN, NME6, NMRK1, NOA1, NOC2L, NOL11, NOL3, NOL4L, NOP10, NOP16, NOP58, NOPCHAP1, NOS1AP, NOSIP, NPAS2, NPC1L1, NPM3, NPTN, NRBP2, NRM, NSF, NSL1, NSMCE1, NSRP1,
NUCKS1, NUDT16L1, NUDT18, NUDT21, NUDT4B, NUF2, NUFIP1, NUFIP2, NUP107, NUP133, NUP153, NUP214, NUP50, NUP85, NXT1, OAZ2, OFD1, OGT, OPA3, ORC1, ORC3, ORC5, ORMDL1, ORMDL2, OSBPL11,
OSMR, OST4, OTUD6B, OVCA2, OXSM, P3H1, P4HA2, PACC1, PACRGL, PACSIN2, PAICS, PAIP2, PALB2, PAPOLA, PAPSS1, PAQR8, PARD6B, PARK7, PARP16, PARPBP, PAXBP1-AS1, PBRM1, PCCA, PCGF6, PCMTD2,
PCYT1A, PDAP1, PDGFB, PDHB, PDK1, PDK3, PDLIM7, PDS5B, PDSS1, PEAK1, PEDS1, PEDS1-UBE2V1, PEX1, PEX12, PEX19, PEX3, PFDN1, PFKFB2, PGAM5, PGAP2, PGBD1, PGBD2, PGD, PGM3, PHB1,
PHF6, PHTF2, PI4KA, PIAS3, PIGC, PIGG, PIGK, PIGX, PIH1D1, PIK3R1, PIKFYVE, PIP4K2A, PIP4K2C, PIP5K1C, PKMYT1, PKP2, PLAGL2, PLEKHA3, PLEKHA8P1, PLEKHF1, PLEKHH1, PLEKHM1P1, PLEKHM2, PLEKHM3, PLIN3,
PLK1, PLPP5, PLS1, PLSCR3, PMAIP1, PML, PMM2, PMPCA, PMS2, PNPO, POGZ, POLB, POLE4, POLR1C, POLR2C, POLR2D, POLR2F, POLR2J3, PON3, POP5, PPA1, PPCDC, PPFIA1, PPIA, PPIB,
PPIL4, PPP1CC, PPP1R21, PPP1R3C, PPP2R3C, PPP6R2, PPWD1, PQBP1, PRAP1, PRC1, PRDX4, PRELID2, PREP, PRKAA2, PRKAB1, PRKDC, PRKY, PRMT7, PRORSD1P, PROSER2, PRPF3, PRPF4, PRPF8, PRPSAP2, PSAT1,
PSEN1, PSMA5, PSMB3, PSMB4, PSMB6, PSMB7, PSMC6, PSMD1, PSMD5, PSMD6, PSMD9, PSME1, PSMG3-AS1, PTBP2, PTCD2, PTER, PTPN1, PTPN23, PTPN9, PTPRF, PTTG1, PUM1, PURPL, PVT1, PWP2,
PXK, PYCR2, PYGO2, PYM1, QRSL1, R3HCC1, R3HCC1L, RAB13, RAB21, RAB33B, RABEP1, RABEPK, RABGGTB, RABL2A, RABL3, RABL6, RAD50, RAD51C, RAD9A, RALBP1, RALGAPB, RAN, RANBP1, RANBP6, RAP1B,
RAP1GAP, RAP2A, RAPH1, RARS1, RARS2, RASL10B, RAVER2, RB1, RBBP8, RBFOX2, RBM10, RBM12B, RBM15B, RBM19, RBM25, RBM34, RBM39, RBM8A, RBMX2, RBSN, RC3H2, RCE1, RCHY1, RELA, RELT,
REST, RETREG2, REV3L, REXO1, RFT1, RFXANK, RGP1, RHOA, RHOT2, RHOV, RING1, RIPK4, RMC1, RMDN3, RMND1, RNASEH1-DT, RNASEH2A, RNF11, RNF115, RNF122, RNF19A, RNF207, RNF34, RNF43, RNFT1,
RNGTT, ROMO1, RPE, RPF2, RPL10A, RPL18A, RPL21, RPL21P28, RPL26L1, RPL30, RPL31, RPL37, RPLP1, RPP25L, RPP30, RPP38-DT, RPS13, RPS17, RPS19BP1, RPS20, RPS21, RPS27, RPS29, RPS3A, RPS4Y1,
RPS6KB2, RPS9, RPSA, RPUSD2, RPUSD3, RRM2, RRP1, RRP1B, RSAD1, RSPRY1, RSRP1, RTF1, RTL8C, RTN4IP1, RUSC2, RUSF1, RWDD1, RWDD3, SAE1, SAFB, SAMM50, SAP30BP, SAP30L-AS1, SAR1A, SART1,
SAT1, SAV1, SBF1, SBNO2, SCAF4, SCAI, SCAND3, SCD, SCFD1, SCLY, SCN8A, SCN9A, SCPEP1, SCRN3, SDCCAG8, SDE2, SDF2L1, SDHC, SELENOP, SEMA4F, SEMA6A, SEPTIN7P2, SERAC1, SERINC1, SERPINA11,
SERPINA5, SERPINE1, SERTAD3, SESTD1, SETD3, SF3A3, SF3B1, SF3B2, SF3B5, SFR1, SFT2D2, SGO1, SGO2, SGTA, SGTB, SHKBP1, SHLD1, SHMT1, SIK2, SIPA1, SIPA1L3, SIX1, SKA3, SKIC8, SLC10A3,
SLC12A4, SLC12A7, SLC17A5, SLC19A1, SLC20A1, SLC25A12, SLC25A16, SLC25A36, SLC25A4, SLC25A6, SLC29A3, SLC2A10, SLC2A6, SLC30A6, SLC35A2, SLC35A3, SLC35A5, SLC35B3, SLC35E1, SLC35E3, SLC35F6, SLC35G1, SLC35G2, SLC38A2, SLC38A6,
SLC3A2, SLC44A1, SLC50A1, SLC52A2, SLC66A2, SLC71A2, SLC71A3P, SLC7A2, SLC7A6OS, SLX4, SLX9, SMAD6, SMAP2, SMARCD1, SMG5, SMG8, SMIM15, SMIM19, SMIM26, SMIM7, SMIM8, SMTN, SMU1, SMURF1, SMURF2,
SMYD2, SMYD3, SMYD4, SNAPC2, SNAPC5, SNAPIN, SNF8, SNHG12, SNHG8, SNRNP27, SNRPB2, SNRPE, SNU13, SNURF, SNX11, SNX18, SNX24, SNX27, SNX29, SNX5, SOCS1, SOCS4, SOD2, SORBS1, SP100,
SP140L, SPAG5, SPATA13, SPATA20, SPATA7, SPCS2, SPHK2, SPIDR, SPIN3, SPRED2, SPRING1, SPRY1, SPRYD4, SPTLC1, SPTSSA, SPTY2D1, SRARP, SREBF2, SRP14, SRP72, SRRM1, SRSF3, SRSF9, SRXN1, SS18,
SS18L2, SSBP3, ST3GAL3, ST3GAL4, ST3GAL6, ST6GALNAC6, ST7-OT4, STAG3L1, STAG3L2, STAG3L3, STAG3L4, STAT5B, STEAP3, STIL, STK4, STMP1, STOML1, STOML2, STRIP2, STT3A, STX16, STX16-NPEPL1, STX18, STX5, STXBP1,
STXBP2, STYXL1, SUCLG2, SUCO, SUDS3, SUFU, SUGP2, SUGT1, SUGT1P3, SULT1A2, SUOX, SUPT3H, SUPT4H1, SUPT5H, SUPT6H, SUPV3L1, SURF2, SURF6, SUSD2, SUV39H2, SYAP1, SYF2, SYNJ1, SYNJ2, SYP,
SYVN1, SZT2, TADA2A, TAF10, TAF11, TAF12, TAF13, TAF1B, TAF7, TANGO2, TATDN1, TATDN2, TATDN3, TBC1D10B, TBC1D13, TBC1D22A, TBC1D7, TBC1D9B, TBCE, TCAIM, TCEANC, TCIM, TCTN1, TCTN2, TDP2,
TDRD3, TECPR2, TEFM, TELO2, TESC, TET1, TET2, TEX9, TFAM, TFIP11, TGFBR1, TGIF2, TGS1, THADA, THAP6, THAP7-AS1, THBS1, THOC2, THOC5, THOP1, THPO, THRAP3, THSD1P1, THUMPD3, TIAL1,
TICRR, TIFA, TIMM10B, TIMM17A, TIMMDC1, TIMP2, TIPARP, TIRAP, TJAP1, TK1, TLN1, TM4SF1, TM9SF1, TMED2, TMED8, TMEM117, TMEM120B, TMEM126A, TMEM131, TMEM131L, TMEM132A, TMEM134, TMEM135, TMEM138, TMEM147,
TMEM14A, TMEM167B, TMEM177, TMEM179B, TMEM183A, TMEM183BP, TMEM184C, TMEM263, TMEM278, TMEM39A, TMEM42, TMEM50A, TMEM64, TMEM69, TMEM94, TMEM97, TMSB10, TMTC4, TNFAIP3, TNFAIP8, TNFRSF11A, TNFSF9, TNRC6A, TNS3, TOLLIP,
TOM1L1, TOMM22, TOMM7, TOP3B, TOR1A, TOR1AIP2, TOR1B, TP53INP1, TPRKB, TPRN, TPST1, TRADD, TRAIP, TRAM2, TRAPPC10, TRAPPC14, TRAPPC2, TRAPPC2L, TRIAP1, TRIM32, TRIM8, TRIP4, TRIT1, TRMT1, TRMT10C,
TRMT112, TRMT44, TRMT5, TRMT6, TRNAU1AP, TRNT1, TRPC1, TSEN2, TSLIG3B, TSPYL2, TSR2, TSR3, TTC13, TTC28-AS1, TTC38, TTC4, TTI2, TUBB2A, TUBGCP6, TUFT1, TULP3, TUSC2, TVP23B, TXLNA, TXLNG,
TXNDC12, TXNL4A, U2AF1, U2SURP, UAP1L1, UBA1, UBA2, UBA3, UBA52, UBAP1, UBE2A, UBE2D4, UBE2E3, UBE2G2, UBE2T, UBE4A, UBL5, UBR1, UBR4, UBXN1, UBXN2A, UBXN7, UBXN8, UCHL3, UCK1,
UEVLD, UFSP1, UGCG, UGDH, UGGT1, ULK1, UNC45A, UNC93B1, UPF1, UQCRC2, UQCRH, URB2, URM1, UROS, USB1, USP12, USP13, USP14, USP20, USP28, USP3, USP30, USP4, USP45, USP8,
UTP20, VAMP1, VAMP2, VAMP4, VAX2, VEZT, VIL1, VMA21, VPS11, VPS13B, VPS26A, VPS26B, VPS37A, VPS53, VPS72, VSNL1, VTA1, VWA8, WARS1, WASF3, WBP11, WDCP, WDR3, WDR33, WDR55,
WDR70, WDSUB1, WFS1, WHRN, WIPF2, WWC2-AS2, WWP2, XKR8, XPC, XPO4, XRCC5, XRRA1, YAE1, YIPF3, YIPF5, YKT6, YPEL2, YTHDF3, YWHAB, ZBED8, ZBTB17, ZBTB7A, ZC2HC1A, ZC3H10, ZC3H3,
ZC3H7B, ZC3HC1, ZCCHC4, ZCCHC9, ZDHHC12, ZDHHC13, ZDHHC3, ZDHHC6, ZDHHC7, ZFAND2B, ZFP14, ZFP2, ZFP41, ZFP82, ZMAT2, ZMAT3, ZMIZ1, ZMPSTE24, ZMYM5, ZNF101, ZNF107, ZNF142, ZNF148, ZNF174, ZNF180,
ZNF205, ZNF207, ZNF212, ZNF227, ZNF23, ZNF25, ZNF252P, ZNF26, ZNF271P, ZNF273, ZNF277, ZNF280A, ZNF286B, ZNF292, ZNF296, ZNF3, ZNF317, ZNF318, ZNF346, ZNF382, ZNF397, ZNF398, ZNF436-AS1, ZNF441, ZNF442,
ZNF445, ZNF449, ZNF460, ZNF461, ZNF501, ZNF503-AS2, ZNF526, ZNF529, ZNF543, ZNF556, ZNF562, ZNF573, ZNF574, ZNF580, ZNF589, ZNF593, ZNF594, ZNF598, ZNF600, ZNF615, ZNF621, ZNF623, ZNF660, ZNF664-FAM101A, ZNF664, ZNF670,
ZNF670-ZNF695, ZNF674, ZNF701, ZNF707, ZNF740, ZNF749, ZNF775, ZNF781, ZNF784, ZNF789, ZNF79, ZNF791, ZNF8, ZNF844, ZNF846, ZSCAN16, ZSCAN21, ZSCAN22, ZSCAN9, ZSWIM1, ZSWIM6, ZWINT
